Blood pressure substantially higher in legs than arms
Homo sapiens, Human Phenotype Ontology gene annotations

An abnormal blood pressure discrepancy between the upper and lower extremities with the blood pressure measured in the legs being much higher than the blood pressure measure in the arms. In healthy individuals, ankle systolic blood pressures are only slightly higher than the systolic blood pressure measured in the arm.

Identifier: HP:0020141
Synonyms: Blood pressure substantially higher in lower than upper extremities; Blood pressure substantially lower in arms than legs; Blood pressure substantially lower in upper than lower extremities
Parent terms: is a Abnormal systemic blood pressure

Genes with this phenotype in their diseases (3):
- HLA-B (major histocompatibility complex, class I, B): Takayasu arteritis (ORPHA:3287, frequent)
- IL12B (interleukin 12B): Takayasu arteritis (ORPHA:3287, frequent)
- MLX (MAX dimerization protein MLX): Takayasu arteritis (ORPHA:3287, frequent)
